Gene list: positive regulation of macromolecule metabolic process
Species: Homo sapiens
Database: Harmonizome dataset GO Biological Process Annotations 2025
Description: Any process that increases the frequency, rate or extent of the chemical reactions and pathways involving macromolecules, any molecule of high relative molecular mass, the structure of which essentially comprises the multiple repetition of units derived, actually or conceptually, from molecules of low relative molecular mass. (Gene Ontology, GO_0010604)
Link: http://amigo.geneontology.org/amigo/term/GO:0010604
Set type: biological process
Association: gene-biological process associations from curated gene annotations
Measurement: association by literature curation

Genes (36):
- AGTR1 (angiotensin II receptor type 1)
- AGXT (alanine--glyoxylate aminotransferase)
- AKT1 (AKT serine/threonine kinase 1)
- ANXA2 (annexin A2)
- APP (amyloid beta precursor protein)
- CHRFAM7A (CHRNA7 (exons 5-10) and FAM7A (exons A-E) fusion)
- CSF1 (colony stimulating factor 1)
- DTX3L (deltex E3 ubiquitin ligase 3L)
- ECE1 (endothelin converting enzyme 1)
- EIF4G1 (eukaryotic translation initiation factor 4 gamma 1)
- HAMP (hepcidin antimicrobial peptide)
- INHBA (inhibin subunit beta A)
- INPP5F (inositol polyphosphate-5-phosphatase F)
- ITCH (itchy E3 ubiquitin protein ligase)
- KLF2 (KLF transcription factor 2)
- KLF4 (KLF transcription factor 4)
- LAPTM5 (lysosomal protein transmembrane 5)
- MAP2K5 (mitogen-activated protein kinase kinase 5)
- MAPK7 (mitogen-activated protein kinase 7)
- MAPK8 (mitogen-activated protein kinase 8)
- MTPN (myotrophin)
- NR1H2 (nuclear receptor subfamily 1 group H member 2)
- NR1H3 (nuclear receptor subfamily 1 group H member 3)
- NSF (N-ethylmaleimide sensitive factor, vesicle fusing ATPase)
- PLA2G10 (phospholipase A2 group X)
- POPDC1 (popeye domain cAMP effector 1)
- PTPN1 (protein tyrosine phosphatase non-receptor type 1)
- RAB29 (RAB29, member RAS oncogene family)
- RAMP3 (receptor activity modifying protein 3)
- SCRIB (scribble planar cell polarity protein)
- SNCA (synuclein alpha)
- TGFB1 (transforming growth factor beta 1)
- UHRF1 (ubiquitin like with PHD and ring finger domains 1)
- VAMP3 (vesicle associated membrane protein 3)
- WFS1 (wolframin ER transmembrane glycoprotein)
- WNT7A (Wnt family member 7A)
